GO term: regulation of mitotic cell cycle
Species: Danio rerio
Database: Gene Ontology annotations
Description: Any process that modulates the rate or extent of progress through the mitotic cell cycle.
Identifier: GO:0007346
Synonyms: mitotic cell cycle modulation; mitotic cell cycle regulation; modulation of mitotic cell cycle progression; regulation of mitotic cell cycle progression; regulation of progression through mitotic cell cycle
Parent terms: is a regulation of cell cycle
Regulates: regulates mitotic cell cycle
Child terms with annotated genes: regulation of mitotic nuclear division (26); regulation of mitotic cell cycle, embryonic (4); negative regulation of mitotic cell cycle (54); positive regulation of mitotic cell cycle (10); regulation of mitotic cell cycle phase transition (71); regulation of mitotic spindle checkpoint (2)
Aspect: biological process
Evidence codes: IBA biological aspect of ancestor; IEA electronic annotation; IGI genetic interaction; IMP mutant phenotype; ISS sequence or structural similarity

Genes annotated directly (10):
- asah2 (N-acylsphingosine amidohydrolase 2): involved in, ISS
- atoh7 (atonal bHLH transcription factor 7): acts upstream of or within, IMP PMID:29877567
- cdc26 (cell division cycle 26 homolog): acts upstream of or within, IMP PMID:17141209 | involved in, IBA
- cdk10 (cyclin dependent kinase 10): involved in, IEA
- cdkn1a (cyclin dependent kinase inhibitor 1A): involved in, IEA
- cenpw (centromere protein W): acts upstream of or within, IMP PMID:21838932
- dmbx1a (diencephalon/mesencephalon homeobox 1a): acts upstream of or within, IGI with dmbx1b PMID:25872183 | involved in, IEA
- dmbx1b (diencephalon/mesencephalon homeobox 1b): acts upstream of or within, IGI with dmbx1a PMID:25872183 | involved in, IEA
- etv5b (ETS variant transcription factor 5b): acts upstream of or within, IMP PMID:23250211
- fbxo5 (F-box protein 5): involved in, ISS

Genes annotated directly: involved in, IBA (28):
ints13 mastl pim2 pim3 pimr100 pimr109 pimr117 pimr124 pimr140 pimr141 pimr142 pimr151 pimr154 pimr156 pimr157 pimr158 pimr167 pimr175 pimr211 pimr64 pimr65 pimr66 pimr67 pimr68 pimr81
si:dkey-112g5.3 si:dkey-265c15.9 si:dkey-93l1.6

Further genes annotated to more specific terms (91):
swap70b, aurkb, myo16, pdik1l, anapc4, cenpf, aven, ndc80, dync1li2, c1ql4l, fbxo43, znf207b, mdm2, zwilch, pla2g4ab, cdkn1ba, mrnip, kank2, anapc15, abraxas1, mre11a, mki67, pdcd2, chmp4bb, kntc1,
rad17, topbp1, spdl1, bub1, dlg1a, pla2g4aa, cdc25d, stil, ticrr, e2f7, babam1, si:dkeyp-115e12.6, dync1li1, btc, waca, wee1, brinp2, nabp1a, cdkn2, nabp2, cenpe, ints3, dlg1b, ccne1, babam2,
tipin, bub1bb, bora, cdc14ab, dtl, miip, gpr132a, mus81, ube2ib, gnl3, dis3l2, nme6, haspin, mad2l1bp, bub1ba, ambra1a, tgfa, chek2, tex14, rad9a, epgn, ccnd1, znf830, top2a, brinp3b,
cdc25b, ambra1b, znf207a, chek1, atm, sass6, anapc7, anapc5, nbn, cbln5, chfr, gpr132b, ttk, scrib, cdc14b, ewsr1a
